# SWI-SNF chromatin remodeling-related-BRCA1 complex (human)

Organism: Homo sapiens
Source: Enrichr library CORUM
Set type: subunits of a protein complex or assembly
Resource: http://mips.helmholtz-muenchen.de/genre/proj/corum/

Genes (11):
- SMARCA2 (SWI/SNF related BAF chromatin remodeling complex subunit ATPase 2)
- SMARCB1 (SWI/SNF related BAF chromatin remodeling complex subunit B1)
- ACTL6A (actin like 6A)
- BRCA1 (BRCA1 DNA repair associated)
- SMARCC1 (SWI/SNF related BAF chromatin remodeling complex subunit C1)
- ARID1A (AT-rich interaction domain 1A)
- SMARCE1 (SWI/SNF related BAF chromatin remodeling complex subunit E1)
- SMARCA4 (SWI/SNF related BAF chromatin remodeling complex subunit ATPase 4)
- SMARCC2 (SWI/SNF related BAF chromatin remodeling complex subunit C2)
- SMARCD2 (SWI/SNF related BAF chromatin remodeling complex subunit D2)
- ARID1B (AT-rich interaction domain 1B)
